Organism: Homo sapiens
Source: Harmonizome dataset HMDB Metabolites of Enzymes
Set type: metabolite
Association: protein-metabolite associations by manual literature curation
Measurement: association by literature curation

Genes (34):
PNPLA3, PNPLA4, CES1, PNLIPRP1, MOGAT3, MOGAT2, MTTP, APOA4, LIPC, CPT1A, MOGAT1, SLC27A1, P4HB, CPT2, LIPF, APOC3, CEL, LPL, LIPE, CETP, DGAT2, PNLIPRP2, APOE, LIPA, CPT1B,
LIPG, PNLIP, PLB1, DGAT1, APOA5, APOB, MGLL, APOA1, CD36

Gene set: TG(20:1(11Z)/20:4(8Z,11Z,14Z,17Z)/22:5(4Z,7Z,10Z,13Z,16Z))
Link: http://www.hmdb.ca/metabolites/HMDB50786
